Abnormality of pain sensation
Homo sapiens, DisGeNET, all sources

UMLS: C4023691
Class: Anatomical Abnormality

Score 0.1 to 0.3 (6):
BPTF, MEN1, PTH2R, ALDH18A1, SCN9A, SCN1A-AS1
